Gene list: NDP
Species: Homo sapiens
Database: Harmonizome dataset Pathway Commons Protein-Protein Interactions
Description: Norrie disease (pseudoglioma). This gene encodes a secreted protein with a cystein-knot motif that activates the Wnt/beta-catenin pathway. The protein forms disulfide-linked oligomers in the extracellular matrix. Mutations in this gene result in Norrie disease and X-linked exudative vitreoretinopathy. [provided by RefSeq, Feb 2009] (NCBI Entrez Gene Database, 4693)
Link: http://www.ncbi.nlm.nih.gov/gene/4693
Set type: interacting protein
Association: protein-protein associations from low-throughput or high-throughput protein-protein interaction data
Measurement: association by data aggregation

Genes (7):
- APP (amyloid beta precursor protein)
- BAG3 (BAG cochaperone 3)
- FZD4 (frizzled class receptor 4)
- LGALS8 (galectin 8)
- LRP5 (LDL receptor related protein 5)
- PPP1CA (protein phosphatase 1 catalytic subunit alpha)
- TSPAN12 (tetraspanin 12)
